Organism: Mus musculus
Source: MSigDB 2026.2.Mm, GO biological process

Members (10):
- Bag1 (BCL2-associated athanogene 1)
- Clcf1 (cardiotrophin-like cytokine factor 1)
- Crlf1 (cytokine receptor-like factor 1)
- Kcnb1 (potassium voltage gated channel, Shab-related subfamily, member 1)
- Map2k4 (mitogen-activated protein kinase kinase 4)
- Map2k7 (mitogen-activated protein kinase kinase 7)
- Map3k12 (mitogen-activated protein kinase kinase kinase 12)
- Mir124a-1 (microRNA 124a-1)
- Vps54 (VPS54 GARP complex subunit)
- Zpr1 (ZPR1 zinc finger)

Gene set: GOBP_REGULATION_OF_MOTOR_NEURON_APOPTOTIC_PROCESS
regulation of motor neuron apoptotic process
Exact source: GO:2000671
